Transcription factor: Kdm4c (lysine (K)-specific demethylase 4C) (part 2 of 4)
Species: Mus musculus
Database: TFLink, small- and large-scale evidence

Targets, continued:
A2m, Paip2b, Slc38a11, Nipal2, Mpv17l, Ppt2, Wdcp, Arl6ip4, Arhgef28, Tigd2, Gapvd1, Ctbs, Hira, Ogdh, Slc39a10, Acsl4, Ppp1r3e, Mta2, Pi4ka, Mbd2, Sox12, Spsb3, Ppp1r10, Taf15, Tmem8b,
Ier5l, Zbtb3, Cebpg, Thrb, Ccdc170, Tardbp, Tle5, Csrnp2, Irx3, Fv1, Polr3k, Rnf115, Zfp217, Zfp827, Ddx60, Gprin1, Duoxa1, Arhgef37, Apex2, Tapt1, Ubqln1, Ywhag, Tulp4, Scap, Mest,
Sdcbp, Slc2a8, Timm21, Zfp658, Chmp6, Eps8, Smim14, Smarcd3, Ttll9, Sap30bp, Kif5b, Cpsf7, Bcl6, Kcnj8, Fbxo11, Prodh, Tmem232, Dazap2, Wdr4, Dnal4, Vcf2, Dnajb6, Tyw5, Nat10, Catsperd,
Slc2a9, Nod1, Grpel2, Pcdhb22, Tmem132a, Mro, Foxa1, Zcchc2, Prdm15, Myo7a, Vav1, Slc9a5, Tatdn1, Uxt, Ccdc177, Pthlh, 4930535I16Rik, Srd5a1, Rapgef4, Col4a5, Cd3e, Yipf2, Ssc4d, Rad54b, Morf4l2,
Cenpm, Cacna2d1, Ddx10, Clasrp, Ndufaf3, Scaf1, Itgb5, Mbd3, Tedc1, Pdgfa, Dach2, Glipr2, Chd9, Tmcc1, Prkag1, Fam114a2, Tmem68, Hsd17b14, Itih1, Gpx4, Ssrp1, Hint2, Tex44, Gatm, Top2b,
Zc3h15, Rhbdf1, Cfap47, Hpdl, Plekha2, Glcci1, Prom1, Lrig1, Shisa4, Haghl, Slc75a1, Dsp, Pgf, Jag2, Cdc42se1, Ephb4, Nkx2-4, Tuba1c, Slc16a9, Zc3hav1l, Ube3a, Yjefn3, Zfp57, Ccnl2, Ippk,
Tcp1, Hrh1, Hic1, Gnas, Nucleolin, Gm42878, Asb6, Ier3, Galnt6, Etfb, Tcea1, Dnttip1, Dpysl2, Lrrc73, Chmp7, Ice1, Spmap2l, Nek1, Prdm10, Tmbim4, Zgrf1, Zbtb18, Lims2, Gabra1, Pld5,
Ddx59, Hif1a, Fxyd5, Gsx1, Pla2g6, Il6ra, Mgat4a, Mfap5, Arl13b, Peli2, Ntrk3, Rpl12, Pnrc2, Rps19bp1, Epg5, Hspe1, Slc39a3, Scamp2, Harbi1, Metap2, Ing2, Gps2, Spesp1, Siae, Tmc8,
Mbnl1, Mipep, 4930519P11Rik, Cdh4, Ndufaf5, Homer1, Atp1a3, Acap3, Galnt3, Selenoi, Tor1b, Sec61a2, Zcchc14, Cd22, Asns, Gstz1, Fads1, Sgk3, Hrh2, Rad1, Atxn1l, Gpatch8, Polh, Pou2af3, Cmc4,
Slc37a2, Gbe1, Stk26, Pkd2, Camkmt, Resf1, Dennd2a, Asic2, Gm3468, Msh6, Elp4, Pten, Coq7, Madd, Set, Exoc6b, Zhx2, Nceh1, Slc6a19, Lrrfip1, Npm3, Ap3b2, Spag7, Gimap1, Brat1,
Lss, Dyrk2, Stx11, Ofd1, Grin2c, Cenpl, Klhdc10, Pla2g7, Zdhhc1, Gm4131, Mocs2, Jade3, Fem1b, Micall1, Lsm8, Matk, Rflna, Foxf1, Vmac, Dnaja1, Zfp62, Bsx, Rpl37, Ptcd1, Eif2b4,
Otulinl, Eif4h, Mtnap1, Slc30a4, Pgr15l, Txlna, Exosc1, Efnb2, Naf1, Dapk1, Atxn2l, Csf3r, Gpc2, Zfp516, Foxj2, Zc3h14, Kif1c, Senp5, Ttc24, Prr36, Adck5, Nubpl, Akr7a5, Hlx, Art5,
Cacng7, Lrrc56, Il1rapl2, Gak, Dtymk, Angptl8, Trip4, Ypel2, Atrn, Plxna2, Hyal3, Slc25a36, Pierce2, Reln, Sacs, Mrnip, Zfp534, Mtfr1l, Rsbn1, Mlycd, Nudt16l1, Tcp11, Mrpl50, Btbd19, Arfgef1,
Adamts10, Tcam1, Saal1, Lbx2, Nmi, Sfi1, Pex19, Lat, Shroom2, Yju2, Pamr1, Dhx37, Ppp1r2, Stx2, Ska1, B3glct, Taf1d, Rsad1, Atp8a1, Hdhd2, Grm8, Alcam, Hipk2, Esrp2, Nlrp3,
Adam11, Prss57, Dnajc12, Satb2, Abcf1, Map6d1, Dmd, Arfgap2, Srebf1, Cdyl, Marchf7, Rit1, Tmem167b, Xkrx, Socs2, Tada2a, St6galnac4, Mboat2, Map4k4, Atp5pb, Ankle1, Rlf, Fam171a2, Dnajc1, Prmt5,
Heatr1, Adamts16, Proc, Spryd7, Irag2, Chp1, Snrpe, Acy1, Dcun1d5, Mitf, Mtr, Nphp4, Nup188, Castor2, Tgfb1, Bbip1, Mcm8, Nhlrc3, Bmal2, Ccser2, Dusp8, Zscan20, Galr2, Ighv1-67, Olfml1,
Cpsf6, Gm10642, Tgds, Cwf19l2, Sprn, Ly75, Nudt14, Polr2d, Ifrd2, Pou2f1, Fndc5, Ism2, Nxt2, Rcor3, Gtf2e1, Ola1, Mapk14, Tgfbi, Slc25a31, Nfat5, Reps2, Fcf1, Myo1f, Spice1, Mrpl45,
Miga1, Insc, Mrpl53, Tmem120b, Prox1, Atp6v1a, Casp6, Thumpd3, Rab5b, Atp6v1c1, Zfp583, Rab3c, Cwf19l1, Pold2, Lman2l, Aig1, Tapbp, Epm2aip1, Acap1, Clec12a, Zdhhc17, Fam241b, Niban3, Foxj3, Aatk,
Clstn3, Irf6, Psmd13, Dpysl5, Aspscr1, Alms1, Tk1, Fundc1, Psmd8, Bbs10, Map3k10, Pgm2, Klhl10, Mpped1, Kif26a, Atxn2, A930002H24Rik, Kctd10, Hsd17b13, Efemp2, Nup43, Gm27021, Gm9949, Cfap100, Rnf150,
Cfap77, Tbc1d16, Galnt13, Itgav, Scn2a, Slc35a5, Bend7, Gstm7, Morf4l1, Smc3, Lrrc4c, Ndufaf8, Rab4b, Gfra2, Orc5, Snx19, Pomt2, Keap1, 1810049J17Rik, Fkbp1a, Nupr2, Thra, Tph1, Runx2, Septin9,
Nckap5, Ccdc186, Gm16253, Mlh1, E030030I06Rik, Fgd4, Hid1, Hunk, Thap11, Gm20715, Thap12, Tbc1d17, Zfp938, Snd1, Il1r2, Trmt11, Sec23a, Bcl7a, Zfpm1, Fam120c, Hipk1, Rtn4, Pcdhgb4, Tom1, Mbnl3,
Rhbg, Pbld1, Zfp119a, Vps9d1, F3, Dusp1, Marchf4, Gm3248, Zbbx, Ankrd50, Cst3, Yju2b, Dpy19l1, Guf1, Fxr2, Cnot7, Zfhx2, Dennd3, Herc3, Dchs2, Zbtb44, Mat2b, Insig1, Zbtb37, Mpzl3,
Aarsd1, Rbm46, Urb1, Nalf2, Cast, Lpar3, Brpf3, Tigd3, Ttc9c, Vps54, Samd9l, Polr2h, Ccpg1, Bahcc1, Slc25a35, Ctns, Opn1sw, Cct6b, Ankrd9, Ahnak2, A530064D06Rik, Haspin, Nxpe5, Oas1c, Vwc2,
Zfp266, Pcid2, Aamp, Knl1, Rpl35, 2410002F23Rik, Wsb2, Nfib, Purg, Lurap1, Chchd2l2, Rcl1, Pld1, Gfra4, Fam90a1b, Rnf122, Adtrp, Nek7, Prpf3, Schip1, Wbp1, Nup214, Gli3, Tia1, Drc10,
Mastl, Ubxn8, Ifrd1, Ahi1, Eri2, Fbn1, Ptf1a, Tbc1d2b, Ncmap, Phf24, Abhd5, Tbce, Trmt1l, Cpe, Cadm3, Ddx55, Yrdc, Ate1, Arl8b, Cldn23, Wipf2, Il6st, Rin2, Akap11, Jmjd7,
Fam241a, E2f3, Nr2f6, Pycr1, Wdr93, Calr3, Noct, Ift46, Eya3, Khdrbs3, Snrnp25, Otop2, Rwdd2a, Smtn, Tbc1d14, Blmh, A530084C06Rik, Synpr, Rnf215, Spock1, Cep76, Klhl18, Dus2, Mixl1, Pafah1b3,
Cd81, Dnase1l1, Eif2s2, Kcnk12, Ntm, Cers1, Styk1, Vamp1, Lrrk2, Stt3a, Nxph3, Lrfn3, Marchf8, Lamtor4, Zwilch, Gm10715, Bag6, Epb41l5, Stxbp5, Cnksr1, Scgb1c1, Gas7, Fscn1, Sema4f, Tcte2,
H2ac13, Rhoc, Jak2, Lipn, Fig4, Ndufaf4, Nudt1, Cd5, Steap3, Setdb2, Pacsin1, Slc12a5, Zfp512b, Pgm5, Oard1, Mcmbp, Otud7a, Zfp142, Ercc6l, Rab1b, Lyz2, Ltbp4, Dhx9, Tnfaip8l2, S100pbp,
Igsf11, Zglp1, Grik5, Wdr70, Cage1, Osbpl7, Akirin2, Nmd3, Tsr1, Psme3, Slc22a15, Serf2, Trit1, Cfap20dc, Ano7, Cdc73, Appbp2, Cstdc2, Usp25, G3bp2, Rnf39, Sorbs2, Srp9, Csnk1g2, Nop2,
Barhl2, Foxk1, Mterf1b, Hs3st2, Camk2d, Rab34, Lztr1, Ahctf1, Mamld1, Aox1, Gm10778, Lbr, Zfp953, Dtd1, Jmjd8, Fer, Pde11a, Nr2c1, St8sia1, Nrep, Klhdc2, Rev3l, Pnpo, Aup1, Rasef,
Arhgap26, Snrnp70, Parp6, Pigp, Cops6, Mpp3, Tnfrsf22, Disc1, Pik3r1, Arhgap18, Zswim6, Atp12a, Sh3bgrl2, Wnt5a, Rab15, Dhx15, Limk1, Zbtb10, C2cd4b, Chuk, Tbata, Ppia, Bag1, Zfp606, Ppp4c,
Chmp4c, Elk4, Ttl, Nckap5l, Noto, Pcdhga7, Cenpx, Pik3r4, Inpp5a, Faah, Rfx8, Bmi1, Ccdc125, Bax, Zfp644, Nobox, Vps13c, Cebpz, Slc25a11, Rad50, Capn1, Nell1, Siral2, Rmdn3, Zfp820,
Cul2, Kdm3a, Sltm, Atp13a2, Ptch1, Phkg2, Atrx, Maip1, Chsy3, Rnf111, Cyfip2, Lefty2, Fcor, Gm28778, Dzank1, Slc13a3, Epc2, Tnnt1, Rpl9, Fance, Prkar2b, Hhat, Golga1, Eif3b, Uqcrh,
Spag9, Zfp143, Spsb1, Coq8b, Dffb, Grid1, Zfp623, Lyset, Ift122, Nlgn1, Polr1g, Golt1b, Chd7, Sf3b3, Kdm7a, Snx10, Rwdd4a, Macf1, Lmo2, Gm2974, Rhov, Tmem63c, Lrr1, Gpatch2, Neil2,
Fancc, Prdm1, Lonp1, Calcoco1, Pex16, Pdgfrl, Ptch2, Farsb, Cert1, Naa16, Gata3, Camsap2, Fstl1, Klhdc8b, Srp14, Ppm1g, Cuedc1, Gprasp3, Sh3kbp1, Pcyox1l, Tmem38a, Gh, Thumpd1, Rom1, Eapp,
Morn2, Zfp429, Usf2, Sh3bp4, Xpo1, Shisa7, Fuca2, Pacs2, Gal3st1, Pip4k2b, Lars1, Prep, Msc, Doc2a, Adamts15, Enkd1, Vps37d, Rbm15, Ctnna1, H1f4, Ptprt, Senp6, Atp6v1g2, Clec4a2, Pdia4,
Uchl5, Shisa2, Zc3hav1, Usf1, Slk, Carm1, Tle6, Cox8a, Ndufaf6, F10, Folh1, Pkp4, Ralgapb, Pigx, Tgs1, Tmx2, Whamm, Stk36, Recql5, Ache, Lrrc42, Itgb2, B4galt1, Dglucy, B9d1,
Ctcf, Tsn, Epm2a, Sgms1, Or4x6, Kif6, Pacrgl, Srgap1, Septin4, Cyp4f17, Stum, Lcp2, Pcbp1, Cdk20, Utp14b, Kcnj2, Pld2, Prrc2c, Naxe, Camk4, Polr1d, Cobl, Nme2, Kctd9, Etv5,
Dlg5, Atp5if1, Ube2i, Spdya, Zfp30, Slitrk2, Rmnd5b, Eif2s3y, Krt7, Unc119b, Rps14, Traf1, Tut4, Rab21, Zswim8, Atg4b, Adgrg1, Rbmx, Arfgap1, Pskh1, Fcrl2, Cep170b, Bcap31, Plk3, Obsl1,
Spns2, Epc1, Plpp1, Pdgfra, Eif4g1, Dnaaf6, Ccbe1, Dcakd, Acyp2, Ppp3r1, Card10, Gnpda1, Dhcr7, Cbx6, Pnmt, Bhlhb9, Rgl2, Slc2a3, Mcm3, Recql, Mtg1, Iqcg, Chpf2, Cry2, Axin2,
Arhgef1, Sec24a, F2r, Lmx1a, Atp6ap1, Slc45a4, Nrm, Spats2, D3Ertd751e, Tnfsf14, Scaf8, Mrps14, Aspa, Glis2, Sgsh, Dip2a, Smo, Gpr37, Strn3, Aprt, Nfatc3, Luzp1, P4ha3, Batf3, E2f1,
Pakap, Gxylt1, Aldh18a1, Hbq1b, Rap1b, Bhlhe40, Mvb12a, Psmc5, Prrc2a, Lrp12, Prkar1b, Akap8l, Lrrc8a, Ptrhd1, Arid1b, Ubxn2b, Atp11c, Ccn2, Lpin2, Cdc42, Dag1, Gm10941, Degs2, Nuak1, Rdh5,
Klhdc9, St7l, Ube2j2, Bag2, Srgn, Frs2, Zmat4, Erbb4, Slfn3, Hspa14, Sik3, Lrp4, Cndp2, Parp16, Ddx3x, Sergef, Fhad1, Gdnf, Hsdl2, Frem1, Myo3a, Ginm1, Rundc3b, Wdr54, Fam204a,
Use1, Bbs2, Sec22c, Lpcat1, Siah1a, Smu1, Plekha6, Sowahc, Prkag2, Chst10, Gm5111, Knop1, Tmem121b, Plekhb2, Tusc1, Rnft2, Pml, Ociad1, 4933427D14Rik, Pde4a, Kcna3, Gm21738, Lrrc15, Urah, Samtor,
Psmd6, Inpp5d, BC029722, Tppp3, Slc47a1, Uqcr11, Maco1, Ocln, Iqgap1, Cd34, Caskin1, Ostf1, Cdca8, Ark2n, Uqcc6, Bcl2l12, Ipo11, Dcp1a, Steap1, Ckmt1, 2200002D01Rik, Adamtsl1, Tbc1d22b, Tceanc2, Msl1,
Clec2i, Nek8, Mrpl4, Lyrm2, Ddc, Mrps12, Erlin2, Eeig2, Armc10, Hip1, Gopc, Vamp8, Aldh1a2, Vstm2a, Emg1, Eny2, Chchd5, Mme, Ankrd44, Ndufa12, Sp100, Irf5, Nt5c, Crip1, Tmem161b,
6430548M08Rik, Pced1b, Mrps15, Slc45a1, Vps35l, Ubc, Arvcf, Pced1a, Cfap157, Tead3, Ppp2r5d, Septin8, B2m, Anp32a, Drd4, Vwa5b2, Acbd3, Lsmem1, Cenpw, Arhgef18, Med26, Dnajb4, Ctbp1, Itga1, Odf2,
Galk2, Nudt13, Rnf19a, Maf, Bysl, Arhgap27, Sphk2, Cd300a, Pus7, Dcp1b, C2cd4c, Smpd4, Nkiras2, Slc16a12, Ccdc91, Gpr6, Tigd5, Ro60, Usp36, Srgap2, Pask, Tchp, Egfr, Rps7, Lingo2,
Ttc17, Zmat1, Srp68, Dnah7c, Mtrf1l, Wnt9b, Ankrd2, Catsper2, Pdk4, Fbxl4, Fam53a, Coro1c, Sptan1, P2rx4, Flcn, Psma3, Gna15, Rbm8a, Pofut2, Rbm42, Tmem97, Tbl3, Hsd17b10, Ift27, Nek2,
Plppr2, Ccny, Dis3l, Cdk5r1, Cdh7, Gm5784, Stx4a, Abhd11, Rhof, Blzf1, Cpz, Blm, Clk4, Galnt2, Cks1b, Zhx3, Ppp1r14b, Prdx6, Pmel, Cyp20a1, Birc2, Chek1, Rc3h1, Tnfrsf1a, Elovl1,
Git1, Slc28a2b, Axin1, B4galnt1, Mapre1, Zfp1004, Zfp54, Eogt, Agbl5, Gm20518, Fubp1, Fam199x, Wdr77, Cdc42bpa, Alg5, Swi5, Fgf10, Lyrm1, Fstl3, Zfp1, Ugt8a, Slc38a1, Pafah1b2, Zfp598, Pfas,
Cacng6, Itpa, Smchd1, Shox2, Adcyap1r1, Gtpbp3, Ears2, Vma12, Psen2, Pheta2, Man1c1, Dync2h1, Lrrfip2, Rps6ka2, Rp2, G6pc3, Hoxc6, Nagpa, Ccdc82, Jrk, Plekhm1, Spef1, Ddx27, Rpl24, Mapk4,
Grep1, Ptgs1, Lrp1, Lrig2, Hscb, Vipr1, Commd7, Qser1, Eif4g3, Lbhd1, Hs3st1, Slc25a3, Polr3a, Anks6, Fam151b, Epb41, Tprg1l, Ercc5, Mtf2, Snx32, Syngr1, Dlx5, Tnc, Adamtsl2, Srcap,
Plch2, Mgarp, Ddb1, Pagr1a, Ddx39b, Rsrc1, Cfap58, Slc6a21, Atf1, Prokr1, Safb, Ogfrl1, Rpl5, Ppp1cb, G0s2, Jpt2, Fgd6, St6gal1, Gstm1, Gm3604, Mnmip1, Nthl1, Tcf4, Kbtbd12, Nectin2,
Aff2, Tspan31, Foxa3, Snx24, Copz2, C1ql1, Cyth3, Top6bl, Retreg2, Ldhd, 5730522E02Rik, Kcnb2, Ankmy2, Orc1, Cdh8, Rab23, Zfp202, Cngb1, Llgl1, Ubfd1, Ankrd24, Slc12a3, Dhx33, Hoxb4, Gata6,
Izumo4, Ergic1, Gpn1, Tmem169, Bbs7, Psmb2, Wdr59, Ppara, Zfyve21, Bsn, Gpr173, Pcdhb2, Snapc4, Kiaa0100, Uchl3, Samd12, Ncam1, Tubb2a, Lekr1, Qdpr, Zfp667, Bcar3, Kremen1, Zfp455, Tmem217,
Mgll, Was, Sema4b, Xntrpc, Zfp442, Slc7a6, Heatr3, Vps4b, Ap5z1, Sobp, Pcsk6, Nemp2, Ccdc15, Mrps9, Adprs, Zfand2a, Pdcd10, Paxbp1, Plekhb1, M1ap, Gm20479, Cnpy1, Shf, Mindy3, Golim4,
Gtf3c2, Fasn, Eif6, H2ac25, Calcrl, Unc119, Fbxl20, Vcan, Hint3, Acot4, Drc1, P2ry14, Sdk2, Grip2, Cd1d1, Ptpn18, Bcas3, Trappc2l, Mfap1b, Micu2, Prdx2, Ppa1, Kcnab3, Zmym3, A930004D18Rik,
Irs2, Kcnq2, Tceal5, Dele1, Gm10643, Septin11, Ccm2, Cnot3, Timmdc1, Ikbkb, Caprin2, Ypel3, Sh3glb1, Mtmr6, Fcho1, Thrap3, Mybl2, Ndufb3, Gpsm1, Gap43, Plaat3, Immt, Trmt13, Sfswap, Fanci,
Dmrt1, Zfp809, Rpl38, Cmah, Fmn2, Deptor, Ankrd42, Rad9b, Rab3b, Rilp, Foxq1, Ocel1, Cript, Xrcc4, Adad1, Gfer, Gria3, Smyd4, Elapor1, Tepsin, Rtn2, Cklf, Gse1, Il1r1, R3hcc1,
Ldlrad3, Tmem218, Nlrc4, Arfip1, Nrde2, Pdlim5, Cenpp, Ptgis, Cops8, Mical2, Abcc10, Cd48, Eme2, Ddah2, Padi4, Ncdn, Rnf14, Tsen54, Trpm3, Tmub1, Pdik1l, Ptpn11, Fam81a, Plekha1, Nrip1,
Mtif2, Actr10, Kcne5, Mtnr1b, Ankrd33b, Efcc1, Ltn1, Prdm4, Edar, Atp5mc3, Pcnx1, Relch, Pkd2l2, Sez6l, Lemd1, Acvr2a, Ttc39b, Aplp2, Meis2, Ift57, Ppp1r12a, Cacul1, Wdr45b, Sdr42e1, Mecp2,
Slc4a7, Kcnk13, Fmo5, Ece1, Slc25a5, H2ac8, Eif3c, Nup210, Rbm4, Adss1, Hnrnpa3, Otud7b, Dcaf13, Klf11, Sos2, Josd1, Phb2, Lgals3bp, Klhl5, Kbtbd4, Fry, Slc1a2, Arrb1, Shroom1, Stk16,
Fam229b, Ap3m2, Zng1, 2610318N02Rik, Abhd17a, Cd2bp2, Plod2, Dhrs7b, Rer1, Ogg1, Ccnb1, Ggct, F11r, Ldaf1, Zfp970, Vps13b, Cep19, Rpl18, Smarcd2, Lrrc4, Wdr55, Igsf8, Pvalb, Rmp64, Gbp7,
Gimap5, Tbc1d25, Sgcd, Mapk8ip3, Lig1, Pip4k2a, Gcc2, Rpl10, Hsf2, Hnrnpl, Zfp65, Nme3, Tsc22d3, Kcns3, Bacc1, Cat, Ccdc59, Mxra8, Pkib, Rps6, Usp39, Ccdc112, Cfap97, Sorl1, Pclo,
Misp3, Trim47, Adar, Celsr2, Ubr2, Macir, Sgf29, Impa2, Cdk8, Cd1d2, Sdha, Ccne1, Parvb, Abcg4, Map2, Wdr12, Tbc1d8, Slc22a4, Apaf1, Rgs10, P4htm, Fam47e, Cyp1a1, Pex14, Hps1,
Ppwd1, Lingo1, Zmym4, Clcnka, Slc35f5, Scube3, Flt4, Afap1l1, Pdzd9, Tsc22d4, Dus1l, Kpna2, Amotl2, Dcbld2, Map3k3, Fbp2, Phf21b, Snhg16, Nol9, Xtbd1, Mettl5, Plek, Avpi1, Foxk2, Bcat1,
Caml, Eif3e, Wdfy2, Rps20, Zfp58, Psenen, Ptpn7, Zfp819, Atp11b, 2810021J22Rik, Per2, Jkamp, 9030624G23Rik, Polb, Fau, Ccnt2, Fbln2, Ints6, Pisd, Apbb2, Sim1, Denr, Lats1, Rpl32, Usp29,
Mettl21a, Aurkaip1, Sipa1l3, Nt5c3b, 1700028K03Rik, Btbd10, Klhl17, Map3k15, Smg7, Eef1akmt1, Chka, Gdf7, Pex1, Gpr85, Ccdc69, Prss23, Vamp2, C730034F03Rik, Cln8, Ino80e, Tsfm, Etfdh, Reep4, Bckdk, Rspo1,
Med28, Pdss1, Ppil3, Pi4k2a, Ykt6, Dcaf4, Smpd1, Rps26, H6pd, Tent2, Rnf227, Kcp, Kctd13, Actn4, Ptpn9, Acss2, Ccnf, Nudt18, Gem, Mindy1, Pcdh7, Aicda, Acvrl1, Heatr5b, 1600014C23Rik,
Nab1, Calm5, Fgfr1, Mbtps2, Stau2, Ruvbl2, Vps29, Zfp961, Tut7, Zfp638, Zfp747l1, Penk, Aqp9, Mtg2, Diaph3, Tmem106b, Pctp, Abcd4, Amotl1, Ess2, Tmem115, Ccdc9, Tgfa, Mfge8, Mbtps1,
Trp53rkb, Trh, Ccdc88c, Dhfr, Tuba3a, Gng2, Ctnna3, Tmem64, Cyhr1, Cbx5, Uty, Hcar2, Tpbg, Luc7l3, Ormdl2, Impdh1, Cdc40, Rora, Whr1, Fam168b, Borcs6, Slc44a1, Ppip5k1, Rpl3, Rgs20,
Casd1, Zranb3, Slc68a2, Eral1, Otud5, Coq6, Tmem63b, Usp43, Ggact, Patl1, Spindoc, Ccdc51, Tmem71, Dlgap2, Kit, Ptpn21, Hrk, T, Fbxo34, Sall3, Tm4sf5, Kcnh8, Purb, Specc1l, Palb2,
Adamts19, Slc31a1, Trnp1, Akt1s1, Elf1, Prr12, Smarcc2, Lpp, Angel2, Notch3, Prickle2, Pcdhb3, Skor2, Tspyl2, Gpr180, Psg16, Rusc1, Rrp12, Ccnb2, Aida, Entrep1, Slc37a4, Spef1l, Pak3, Plaat1,
Snrpb, Fbxl8, Abhd3, Fdx1, Parpbp, Fas, Cep131, Srsf7, Hif3a, Xpnpep1, Nabp1, Foxo6, Fam219a, Mterf2, Arnt, Rps15, Matcap1, Tdg, Slc16a1, Man1a2, Socs7, Gnb1, Dctd, Gm5468, Pcgf1,
Pde4dip, H13, Tns1, Cr1l, Gm8206, Fbxo27, Lin52, Smim5, Timm9, Smap1, Kbtbd2, Zfp646, Pxdc1, Fkbpl, Txnip, BC016579, Elf2, Lcp1, Zfp354b, Pet117, Dlgap4, Mtus1, Rprd1b, Slain1, Qtgal,
Flywch1, Mdga1, Ppfia1, Cd177, Llph, Nabp2, Fes, Cpne7, Fam8a1, Fbxo9, Wdr24, Gemin5, Lsm14a, Ptk2b, Stard3, Scnm1, Prrg3, Pdlim2, Naa10, Vrk3, Fdx2, Ca3, Topaz1, Cluh, 6430550D23Rik,
Zfp296, Epha5, Sox11, Prom2, Gab3, Pde4c, Tmem144, Fundc2, Scfd2, Usp42, Kat6b, Plekho2, Fancm, Gpc3, Nup93, Septin5, Mif, Tango2, A330017A19Rik, Mrpl41, Syt9, Lysmd3, Ttc33, Ankle2, Paqr7,
Ccdc102a, Cmtm1, Entpd2, Rnaset2b, Mief1, Sertad4, Rap1a, Mettl26, Anp32e, Wdr38, Kctd5, Azi2, Dicer1, Qsox1, Rcn2, Coil, Cnn2, Gm14548, Mrpl22, Brms1, Slc30a10, Elane, Dipk1c, Gspt2, Rnase4,
Msl2, Tjp3, Ero1a, Cntrob, Osgepl1, Efcab7, Per3, Cd109, Sack1h, Nr1h4, Arpc1a, Wscd1, Eif4b, Prxl2b, Ppp1r12b, Zcrb1, Iqgap2, Stom, Tspan9, Lgi3, Slc39a7, Uqcrq, Eif5a, Rgs17, Dut,
Crnkl1, Etfa, Kat2a, Kndc1, Bicd2, H2ac4, Ric3, Efr3a, Hmgcs1, Tubgcp6, Mier3, Epb41l2, Ccdc92b, Hnrnpul2, Ogfod3, Arhgef17, Zfp511, Fhip2b, Kirrel2, Slc30a5, Tspan13, Cdc45, Gldn, Snrnp35, Neurl2,
Zbtb5, Tiprl, Cacna1e, Usp4, Nab2, Galntl5, Ptpn2, Nxph2, Coq2, Pnpla7, Fam72a, Meiob, Gnao1, Rpl15, Emc1, Mcfd2, Nphs2, Naa30, Glrb, Sbno1, Tnfaip3, Ilkap, H2bc12, Adcy2, Tamm41,
Mea1, Pkd1l3, Myl6b, Prpf38b, Agk, Zfp82, Lmf1, Mrpl28, Rassf5, Cep250, Ndufa9, Dstn, Ncaph2, Agtrap, Enpp4, Snx27, Slc37a3, P3h1, Arhgap42, Stab1, Kcnq4, Gabrb1, Srsf6, H2ac15, Pde6d,
Kcnh3, Dusp12, Prrt3, Eci2, Cxcl12, Sap25, Ercc1, Atp5po, Xpo7, Fbxw7, Klhl13, Mrpl27, Hist1h2ap, Rmc1, Uba52, Phldb1, Dbp, Fam110c, Plpp5, Gbx2, Cers6, Ahrr, Zfp788, Hoxc4, Hmx1,
D930020B18Rik, Trmt112, Stx12, Slc23a4, Rpgrip1l, Ctnna2, Rpl6, Ier3ip1, Cox8c, Rars1, Tcf15, Setd7, Mrps22, Mettl1, Nudt16, Ctdspl2, Ctdp1, Itch, Peli3, Myo1d, Nphp1, Haao, Drc11, Tbc1d10a, Dda1,
Abtb1, Tubb4b, Glt6d2, Atp4a, Ptrh2, Cers5, Telo2, St8sia5, Rnasek, Hdac6, S100a8, Ccni, Med7, Synj1, Mfsd11, Slc4a3, Tox2, Inpp5k, Ccdc63, Wdr53, Fgg, Polg, Nek9, Ttpa, Btrc,
Trim36, Rbbp4, Cfap54, Mettl17, Rnf166, Cimip2c, Rarg, Tmem9b, Vps4a, Cdk18, Pinlyp, Wipf3, Tmem65, Cntnap5c, Lxn, Fbp1, Ptger4, Nrp2, Atp2b1, Spop, Pdlim3, Nat8f4, Frrs1l, Prodh2, Rapgefl1,
Rasa1, Prkca, Adat3, Ndst3, Nucks1, Tmem200b, Mtrex, Mafk, Zfp101, Hnrnpm, Mmp9, Neil3, Mob3b, Ccdc167, Tcerg1l, Elfn1, Cntrl, Crb2, Kdm4a, Zfp760, Tmem18, Arf3, Cimip5, Rraga, Stra6,
Lmtk3, Prss36, Rcn1, Ttc38, Trim3, Bach2, Gmds, Defb30, Zfp518b, Ash1l, Dnajc7, Caly, Poc1a, Gprin3, B3gnt8, Mcoln1, Trmu, Tm2d2, Cars2, Zfp219, Scnn1g, Zbtb2, Mycbp, Pltp, Glt1d1,
Dvl2, Itgb3bp, Slc25a19, Cox18, Zcchc8, Mst1, Slc12a7, Atad2b, Khk, Akap17b, Mrpl15, Plcb1, Pop7, Pigc, Cfap45, Usp45, Pex10, Rrm2, Tmprss3, Hk3, Garre1, Dlx4, Vangl1, Ndufv3, Rps6kb2,
Vps11, Snapin, Cptp, Tor3a, Snx6, Kirrel3, Nol6, Tmem143, Plcg1, Tmed1, Phf1, Irs4, Tbc1d9, Lrsam1, Dpm1, Bloc1s3, Atp6v1f, Etv1, Arb2a, Osgin1, Cd53, Tsr3, Plekha4, Dynll2, Sirt7,
Atf2, Crmp1, Nrp1, Abcg1, Prpsap2, Sash3, Ptgfrn, Ttc28, Cldnd1, Arhgap22, Tmem270, Spink10, Bcl10, Gucy1a1, Ptpn22, Dbndd1, Fbxo6, Anapc13, Ndc80, Arap1, Rhbdd2, Ctsb, Dnah7a, Gon4l, Eif4e2,
Phyhipl, Paqr9, Syncrip, Maged1, N4bp2l2, Gm20458, Hsf4, Aplf, Tap2, Ebna1bp2, Mrps16, Arhgap10, Rnf208, Pcbp3, Kpnb1, Pla2g15, Cyp4f13, Csde1, Prkcz, Qtrt1, Washc3, Zfp524, Homez, Rbm5, Sar1b,
Ptgr2, Serac1, Fbxo39, Dus4l, Trim46, Eif2ak1, Adk, Stk38l, Il13ra1, Col4a2, Kcnt2, Nusap1, Sim2, Rangrf, Gid8, Fchsd1, Esd, Glra1, Eif2b2, Unc13d, Pex5, Rspry1, Pitx2, Tmem128, Ttll8,
Arl10, Meis3, Pycr3, Mms22l, Rpp38, Cdc16, Zfp365, C1ql4, Akt1, Gnpnat1, Uqcc5, Ramp2, Tmem184c, Rab40c, Igtp, Rsph3b, Gabrg3, Osbpl8, Syt8, Dbi, Galnt16, Tfpi2, Erbb3, Ribc1, Osbpl5,
Htr1a, Mfap2, Huwe1, Fnip2, Chadl, Mns1, Tomm40, Wnt11, Tbc1d13, Hoxa7, Cyb561d1, Cdc37l1, Slc12a4, Cab39, Gpatch4, Necab2, E2f8, Clock, Cfap36, Sepsecs, Phf5a, Ylpm1, 1110004F10Rik, E2f5, Cltc,
Rbm12b2, Poldip2, Grn, Vdac3, Sgsm1, 1500011B03Rik, Nktr, Abcb4, Gdap2, Pfkfb2, Gcnt2, D930048N14Rik, Nifk, Cntnap3, Eif4a2, Ercc6, Cnot8, Mcoln3, Atg5, Tmem87a, Uqcrc2, Klhl20, Mrpl43, Suz12, Lrif1,
Nfkbiz, Cd274, Map2k1, Hnrnpab, Arl2bp, Ptpn23, Ccdc136, Acvr1c, Polr2l, Runx3, Kansl3, Atp6v0d1, Ceacam19, Rpl36, Larp4, Gm10447, Rnf26, Tnfaip1, Mtmr9, Rheb, Ccdc66, Dpm3, Rpl41, Tm7sf3, Secisbp2,
Rdx, Adrb1, Clcn4, Rab2b, Rpl23a, Upp2, Actrt3, Pde10a, Zfand1, Noxo1, Cdc42bpg, Spint2, Tasor, Ric8b, Acvr1, Slc25a13, Spata18, Ovol2, Pcp4, Rassf6, Enox1, Nsg1, Dennd1b, Ypel1, Nmt2,
Traf3, Syne1, Khdrbs1, Flot2, Fam234a, Nmt1, Nipsnap2, Dmrtb1, Gpr158, Tmem161a, Galnt9, Idi1, Zfp94, Tzmp1, Tcf19, Thsd4, Helz, Ncoa4, Nudcd2, Ufl1, Homer3, Psmb1, Malt1, Ntn1, Npas4,
Nuf2, Man1b1, Gm21863, Cthrc1, Polr2f, Cdc20b, Haus7, Ihh, Itga8, Fndc7, Arfrp1, Ube2w, Map7d1, Hmgn1, Arhgef40, Xpnpep3, Rc3h2, Tm9sf1, Spc25, Mtus2, Rapsn, Pank2, Lix1l, Itpr1, Tfb1m,
Mcrip1, Stk10, Puf60, Sirt4, Gjb6, Zfp128, Isoc2b, Marveld3, Fnbp4, Sf3b2, Adarb1, Raly, Gpr137, Poc5, Sys1, Cop1, Ndufs1, Irf2bp2, Tax1bp1, Gpt2, Sppl3, Zbtb49, Lrrc34, Zzz3, Rabgef1,
Slc27a2, Cd59b, Sucla2, Muc1, Plekhm2, Hmcn1, Tyrobp, Pgap3, Ltbr, Cip2a, Ubash3a, Vdac2, Rrp36, Col8a1, Gid4, Slc25a15, Adamts14, Lin7b, Zfp91, Zbtb7c, Cstf2, Gtf2f2, Bcat2, Xpr1, Vps13a,
Gtpbp10, Sephs1, Pemt, Rhpn2, Kansl2, Mrpl35, Phactr4, Tmem116, Ttc14, Prkn, Stard6, Mybbp1a, Mapre3, Pabpc1l, Auts2, Vgll4, Taf9b, Mcm6, Drc12, Cbx2, Tspan4, Mff, Sord, Ntn4, Rbm43,
Wdr74, Aldh1a3, Pcbd2, Bik, Cox15, Zcchc17, Gpatch3, Ssu72, Erp29, Rnf44, Erg28, Ppm1m, Nedd1, Id4, Zfp12, Tcf7, Vps26c, Inpp5j, Rab3d, Sod2, Eif2ak2, Brf1, Nradd, Aldh5a1, Cpeb3,
Urm1, Ccdc172, Tef, Onecut2, Ptpn20, Ido1, Stpg1, Sarm1, Elfn2, Hypk, Pax2, Ddx49, Mapk7, BC035044, Amz1, Sorcs2, Atxn3, Far1, Mex3c, Gm11042, Jakmip1, Cyp2ab1, Zfp260, Syvn1, Snx18,
Higd1a, Loxl3, Casz1, Gtf3a, Tmem154, Tesk1, Ift52, Anp32b, Zmpste24, Map2k6, Nbeal2, Fem1a, Etf1, Ogfr, Zbtb45, Smc2, Depdc1b, Magi2, Slc39a6, Atp2b4, B3gat1, Cr2, Mrpl10, Cdk2ap2, Hcrtr1,
Stxbp1, Map3k9, Taf3, Zfp619, Oxct1, Usp48, Galnt11, Yipf5, Tpk1, Angel1, Rest, Sugp1, Mttp, 4933430I17Rik, Cdh10, Vsig10, Cox7a2, Stt3b, Tssk6, Hectd3, Eif1a, Far2, Map3k4, Cep192, Hook3,
Shpk, Sorcs3, Cd59a, Tspan6, Zfp553, Zfp652, Tex14, Pitpna, Ca5a, D16Ertd472e, Gm10720, Aebp1, Ppp6r1, Coq4, Cby1, Dusp2, Slc15a4, Btbd3, P2rx3, Pef1, Khdc4, Chtf8, Dnajb1, Edn3, Rdh13,
Map2k7, Aph1c, 3300002I08Rik, Slc9a2, Arcn1, Stc1, Ddx24, Wrap53, Mtnd4, Pold1, Ppp6r3, Arl3, Plk2, Flnb, Me3, Mzt1, Asphd1, Arl11, Fhip2a, Dcdc2a, Rgs19, Gm10961, Lhx6, Tom1l2, Pik3ip1,
Arhgdia, Nherf1, Egr2, Hoxa9, Slc25a1, Cbr3, Usp28, Myo15b, Cox14, Fbxo30, Acads, Echdc2, Armcx4, Phf13, Alad, Tbc1d1, Ccdc126, Mrpl3, Clec4g, Stx3, Zfp617, Agxt, Taf5, Nup205, Nrg1,
Nwd1, Slc16a13, Pdcl, Tsc22d2, Fxr1, Gnat2, Nme4, Ccdc116, Med11, Reck, Zbtb4, Bok, Dynlt4, Clk2, Rpsa, Nrarp, Elapor2, Acox3, Slc25a45, Stimate, Esrrg, Tet2, Ripply2, Fhod3, Zxdc,
Asah1, Pura, Foxa2, Aggf1, Tmem50b, Arhgap31, Rnpepl1, Mrps35, Septin6, Tmtc3, Top1mt, Gata2, Atad3a, Adgrv1, Tmem219, Oxct2b, Herc2, Med6, Polr3h, Zfp810, Peg10, Cdca7, Zfp318, Adam22, Tent4b,
Tmem263, Hsd17b11, Cmtm7, Ddx17, Fah, Npc1, B4galt4, Prkaa2, Rnaseh2c, 4930507D05Rik, Slc16a3, Tmem177, Wwc1, Igfbp3, Rpl22, Sowahb, Ube2d1, Psmg1, Fam221b, Snn, Papss1, Jmjd1c, Slpi, Pik3c2b, Ext1,
Cmtr1, Itga6, Tmem268, Cyp2j13, Ube2n, Prelid1, Nckap1, Tmed3, Nfya, Zfp563, Gm10549, Arhgap33, Nipal3, Fmnl3, Oaz1, Zfp382, Lrfn2, Zfp60, Camk2b, Itga9, Ppp2r1a, Gusb, Gpr3, Atf7, Lrrd1,
Tdrkh, Atp5f1a, Zfp160, Zswim1, Cox20, Rrp8, Srxn1, Znfx1, Phf3, Nkiras1, Rnf214, Cdkl3, Amd1, Atp6v0a2, Psmd5, Orc3, Abca16, Pcdhga9, Nfkb2, Adam23, Mxra7, Cib2, Zfyve28, Slc39a9, Chsy1,
Zfp13, Thumpd2, Myo9b, Rufy3, Rdm1, Slc11a2, Sec23ip, Pdcd4, Cops4, Pipox, Gmcl1, Ranbp3, Ik, Scrib, Map3k20, Eif2b5, Slc66a1, Calb2, Zfp608, Pls3, Fra10ac1, Atg7, Gm3336, Mia3, Coro6,
Tlr5, Adck1, Gm10717, Dnali1, Sesn1, Il17rb, Dhrs9, Plekha3, Thap4, Ncald, Xrcc1, Med31, Armc1, Mta1, Pus10, Rbm15b, Coch, Arv1, Acot13, Bola2, Rela, Gm10306, Ppp1r12c, Get4, Braf,
Cldn15, Morn5, Marchf2, Stau1, Ccdc18, Map1lc3b, Zwint, Ildr2, Gm5464, Matn3, Cdkn1b, Abhd6, Kmt5c, Thtpa, Ttf1, C5ar2, Paics, Ago2, Trim24, Mrpl57, Mras, Bicdl1, Zfp715, Htr1f, Mllt6,
Lrrc71, Lacc1, Zdhhc7, Rbpj, Zc3h13, Psd4, Nkx2-1, Tfe3, Fbxo3, Fam149b, Mtfp1, Haus5, Bicdl2, Papolb, Rtn4r, Usp47, Bmp2, Il34, Hectd1, Abcb9, Zfp386, Gm9945, Dpp9, Nsun2, Camta2,
Erfe, Scml4, Cfap206, Fkrp, Bhlhe41, Tigar, Mrgbp, Irak3, Cenpv, Zfp943, Xkr4, Tpm3, Cog8, Psmb5, Plxna3, Ankrd16, Rnf220, Irak2, Tnik, Gnb1l, Nectin4, Bhlha15, Ankrd40, Ldhb, Atic,
Prdm6, Pgd, Tax1bp3, Hexd, Wiz, Col6a6, Hfe, Thap3, Smcr8, Slc29a4, Srrm3, Tada2b, BC024978, Ncbp2as2, Trp73, Hepacam2, 4930523C07Rik, Odc1, Fgfr2, Phax, Mdn1, Kcnn2, Cacna1i, Susd3, Atg16l2,
Ccdc61, Soat1, Zfp768, Rubcnl, Ankrd37, Figla, Ankib1, Def8, Slc25a38, Kdm8, Malsu1, Nubp2, Rabif, Doc2b, Wasl, Gpx3, Btd, Pabir1, Picalm, Vma22, Polr3b, Col6a2, Exosc3, Arsk, Arhgef10l,
Nrn1, Snrnp48, Fcgr2b, Pno1, Slc18a3, Copb2, Lpcat2, Dxo, Max, Eloc, Atg4d, Dnajc15, Ly6e, Sdhc, Itga2b, Pstpip1, Mterf4, Samd8, Rab33b, Ppard, Arhgef11, Hspa13, Retreg3, Wdr72, Bst2
